Gene set: semaphorin receptor activity
Species: Homo sapiens
Database: Harmonizome dataset GO Molecular Function Annotations 2023
Description: Combining with a semaphorin, and transmitting the signal from one side of the membrane to the other to initiate a change in cell activity. (Gene Ontology, GO_0017154)
Link: http://amigo.geneontology.org/amigo/term/GO:0017154
Set type: molecular function
Association: gene-molecular function associations from curated gene annotations
Measurement: association by literature curation

Genes (11):
- PLXNC1 (plexin C1)
- NELL1 (neural EGFL like 1)
- NELL2 (neural EGFL like 2)
- PLXNA3 (plexin A3)
- PLXNA4 (plexin A4)
- PLXNB3 (plexin B3)
- PLXNA2 (plexin A2)
- PLXNA1 (plexin A1)
- PLXNB2 (plexin B2)
- PLXNB1 (plexin B1)
- PLXND1 (plexin D1)
